Structure: sphenoid bone
Species: Mus musculus
Database: Alliance of Genome Resources curated wild-type expression
Identifier: EMAPA:18340
Parent terms: is a chondrocranium bone; part of chondrocranium
Aspect: anatomical structure

Genes expressed here (32):
- Aspn (asporin): (TS23, RNA in situ) PMID:11152695
- Atp6v1b1 (ATPase, H+ transporting, lysosomal V1 subunit B1): (TS23, RNA in situ) PMID:21267068
- Bmp2 (bone morphogenetic protein 2): (TS28, RNA in situ) PMID:17066377; (TS24, RNA in situ) PMID:17066377; 1 more
- Bmp3 (bone morphogenetic protein 3): (TS28, RNA in situ) PMID:17066377; (TS27, RNA in situ) PMID:17066377
- Bmp4 (bone morphogenetic protein 4): (TS27, RNA in situ) PMID:17066377; (TS28, RNA in situ) PMID:17066377
- Bmp5 (bone morphogenetic protein 5): (TS27, RNA in situ) PMID:17066377; (TS28, RNA in situ) PMID:17066377
- Ccn2 (cellular communication network factor 2): (TS27, RNA in situ) PMID:12712324
- Ceacam1 (CEA cell adhesion molecule 1): (TS23, RNA in situ) PMID:2133556; (TS26, RNA in situ) PMID:2133556
- Col2a1 (collagen, type II, alpha 1): (TS22, immunohistochemistry) PMID:9449075; (TS23, immunohistochemistry) PMID:9449075
- Esr1 (estrogen receptor 1 (alpha)): (TS22, immunohistochemistry) PMID:18513276
- Evc2 (EvC ciliary complex subunit 2): (TS28, immunohistochemistry) PMID:27164562
- Fancc (Fanconi anemia, complementation group C): (TS27, RNA in situ) PMID:8789444
- Fkbp3 (FK506 binding protein 3): (TS23, RNA in situ) PMID:15908283
- Gstm5 (glutathione S-transferase, mu 5): (TS23, RNA in situ) PMID:21267068
- Id1 (inhibitor of DNA binding 1, HLH protein): (TS22, RNA in situ) PMID:8922523
- Id2 (inhibitor of DNA binding 2): (TS22, RNA in situ) PMID:8922523
- Id3 (inhibitor of DNA binding 3): (TS22, RNA in situ) PMID:8922523
- Mmp14 (matrix metallopeptidase 14 (membrane-inserted)): (TS24, RNA in situ) PMID:30822518
- Mmp2 (matrix metallopeptidase 2): (TS24, RNA in situ) PMID:30822518
- Odr4 (odr4 GPCR localization factor homolog): (TS23, RNA in situ) PMID:21267068
- Pcna (proliferating cell nuclear antigen): (TS22, immunohistochemistry) PMID:35101837
- Phex (phosphate regulating endopeptidase homolog, X-linked): (TS23, RNA in situ) PMID:21267068
- Ppib (peptidylprolyl isomerase B): (TS23, RNA in situ) PMID:21267068
- Rpl35a (ribosomal protein L35A): (TS23, RNA in situ) PMID:21267068
- Runx2 (runt related transcription factor 2): (TS22, immunohistochemistry) PMID:35101837
- S1pr3 (sphingosine-1-phosphate receptor 3): (TS22, RNA in situ) PMID:9931453
- Sost (sclerostin): (TS23, RNA in situ) PMID:14633986
- Sp7 (Sp7 transcription factor 7): (TS26, immunohistochemistry) PMID:30391578; (TS23, immunohistochemistry) PMID:30391578; 2 more
- Timp1 (tissue inhibitor of metalloproteinase 1): (TS24, RNA in situ) PMID:30822518
- Timp2 (tissue inhibitor of metalloproteinase 2): (TS24, RNA in situ) PMID:30822518
- Trip10 (thyroid hormone receptor interactor 10): (TS23, RNA in situ) PMID:21267068
- Ube2e1 (ubiquitin-conjugating enzyme E2E 1): (TS22, RNA in situ) PMID:22783725; (TS24, RNA in situ) PMID:22783725
